Gene list: MP:0000079 abnormal basioccipital bone morphology
Species: Mus musculus
Database: Enrichr library MGI Mammalian Phenotype 2017
Set type: genes associated with a phenotype

Genes (17):
Cdx1, Dlx5, Bmp7, Tcf15, Hoxa1, Rarg, Nkx3-2, Tmem107, Hoxd4, Wnt9a, Ank, Gli2, Psen1, Evc, Rarb, Tbx15, Ltbp3
